Marfan syndrome
Danio rerio, Alliance of Genome Resources disease annotations

A connective tissue disease that is characterized by tall stature, elongated extremities, mitral valve prolapse, aortic dilatation, aortic dissection, and subluxation of the lens.

Identifier: DOID:14323
Synonyms: Marfan's syndrome; Marfans syndrome; Marfan syndrome, type I; MFS; MFS1
Parent terms: is a bone development disease; is a congenital heart disease; is a syndrome; is a aortic disease; is a eye disease; is a genetic disease; is a Multiple Abnormalities
Child terms with annotated genes: Loeys-Dietz syndrome (12); syndromic X-linked intellectual disorder Lujan-Fryns-type (1)
Evidence codes: IEA electronic annotation; TAS traceable author statement

Associated genes (24):
- timp2a (TIMP metallopeptidase inhibitor 2a): marker via orthology, IEA based on TIMP2 (Hsa)
- tgfbr2a (transforming growth factor beta receptor 2a): implicated via orthology, IEA based on TGFBR2 (Hsa)
- matn3b (matrilin 3b): implicated via orthology, IEA based on mua-3 (Cel)
- fbn1 (fibrillin 1): implicated, TAS (zf4315) PMID:40128660; TAS (zf3754) PMID:34324266 | implicated via orthology, IEA based on FBN1 (Hsa), Fbn1 (Mmu); IEA based on FBN1 (Hsa)
- skib (SKI proto-oncogene b): implicated via orthology, IEA based on SKI (Hsa)
- skia (SKI proto-oncogene a): implicated via orthology, IEA based on SKI (Hsa)
- bmp2a (bone morphogenetic protein 2a): implicated via orthology, IEA based on dbl-1 (Cel)
- mmp14a (matrix metallopeptidase 14a (membrane-inserted)): marker via orthology, IEA based on MMP14 (Hsa)
- bmp6 (bone morphogenetic protein 6): implicated via orthology, IEA based on dbl-1 (Cel)
- timp2b (TIMP metallopeptidase inhibitor 2b): marker via orthology, IEA based on TIMP2 (Hsa)
- acvr2ba (activin A receptor type 2Ba): implicated via orthology, IEA based on daf-4 (Cel)
- bmp2b (bone morphogenetic protein 2b): implicated via orthology, IEA based on dbl-1 (Cel)
- mmp2 (matrix metallopeptidase 2): marker via orthology, IEA based on MMP2 (Hsa)
- bmp16 (bone morphogenetic protein 16): implicated via orthology, IEA based on dbl-1 (Cel)
- matn3a (matrilin 3a): implicated via orthology, IEA based on mua-3 (Cel)
- mmp14b (matrix metallopeptidase 14b (membrane-inserted)): marker via orthology, IEA based on MMP14 (Hsa)
- tgfbr2b (transforming growth factor beta receptor 2b): implicated via orthology, IEA based on TGFBR2 (Hsa); IEA based on daf-4 (Cel)
- fbn3 (fibrillin 3): implicated, TAS (cmg96) PMID:42025244
- bmp4 (bone morphogenetic protein 4): implicated via orthology, IEA based on dbl-1 (Cel)
- mus81 (MUS81 structure-specific endonuclease subunit): implicated via orthology, IEA based on Mus81 (Mmu)
- adgrf6 (adhesion G protein-coupled receptor F6): implicated via orthology, IEA based on mua-3 (Cel)
- mmp30 (matrix metallopeptidase 30): marker via orthology, IEA based on MMP12 (Hsa)
- admp (anti-dorsalizing morphogenic protein): implicated via orthology, IEA based on dbl-1 (Cel)
- acvr2aa (activin A receptor type 2Aa): implicated via orthology, IEA based on daf-4 (Cel)

Further genes annotated to more specific terms (11):
ormdl1, med12, smad3b, ormdl3, tgfbr1b, tgfbr1a, tgfb3, tgfb2, ormdl2, smad3a, smad2
